fumarate hydratase activity
Homo sapiens, Gene Ontology annotations

Catalysis of the reaction: (S)-malate = fumarate + H2O.

Identifier: GO:0004333
Parent terms: is a hydro-lyase activity
Aspect: molecular function
Evidence codes: IBA biological aspect of ancestor; IDA direct assay; IEA electronic annotation; IMP mutant phenotype; ISS sequence or structural similarity; TAS traceable author statement

Genes annotated directly (1):
- FH (fumarate hydratase): enables, IDA PMID:26237645; IMP PMID:29456767; IDA PMID:30718813; IDA PMID:30761759; 4 more
